Organism: Danio rerio
Source: Alliance of Genome Resources disease annotations
Evidence codes: IEA electronic annotation

Associated genes (33):
- elnb (elastin b): implicated via orthology, IEA based on ELN (Hsa)
- pth1a (parathyroid hormone 1a): marker via orthology, IEA based on Pth (Rno)
- tnfa (tumor necrosis factor a (TNF superfamily, member 2)): implicated via orthology, IEA based on Tnf (Mmu)
- egr1 (early growth response 1): marker via orthology, IEA based on EGR1 (Hsa)
- elna (elastin a): implicated via orthology, IEA based on ELN (Hsa)
- cd40lg (CD40 ligand): implicated via orthology, IEA based on Cd40lg (Rno)
- tnfrsf11b (tumor necrosis factor receptor superfamily, member 11b): marker via orthology, IEA based on TNFRSF11B (Hsa)
- bambia (BMP and activin membrane bound inhibitor a): marker via orthology, IEA based on BAMBI (Hsa)
- lgals3a (galectin 3a): marker via orthology, IEA based on LGALS3 (Hsa)
- apobb.2 (apolipoprotein Bb, tandem duplicate 2): implicated via orthology, IEA based on APOB (Hsa)
- meis2b (Meis homeobox 2b): marker via orthology, IEA based on MEIS2 (Hsa)
- vwf (von Willebrand factor): marker via orthology, IEA based on VWF (Hsa)
- meis2a (Meis homeobox 2a): marker via orthology, IEA based on MEIS2 (Hsa)
- esr2b (estrogen receptor 2b): marker via orthology, IEA based on ESR2 (Hsa)
- vdrb (vitamin D receptor b): implicated via orthology, IEA based on VDR (Hsa)
- vdra (vitamin D receptor a): implicated via orthology, IEA based on VDR (Hsa)
- apoba (apolipoprotein Ba): implicated via orthology, IEA based on APOB (Hsa)
- bambib (BMP and activin membrane bound inhibitor b): marker via orthology, IEA based on BAMBI (Hsa)
- ogt.2 (O-linked N-acetylglucosamine (GlcNAc) transferase, tandem duplicate 2): marker via orthology, IEA based on OGT (Hsa)
- adrb1 (adrenoceptor beta 1): marker via orthology, IEA based on ADRB1 (Hsa)
- esr2a (estrogen receptor 2a): marker via orthology, IEA based on ESR2 (Hsa)
- jarid2b (jumonji and AT-rich interaction domain containing 2b): marker via orthology, IEA based on JARID2 (Hsa)
- jarid2a (jumonji and AT-rich interaction domain containing 2a): marker via orthology, IEA based on JARID2 (Hsa)
- sp7 (Sp7 transcription factor): marker via orthology, IEA based on SP7 (Hsa)
- eno3 (enolase 3, (beta, muscle)): marker via orthology, IEA based on Eno3 (Rno)
- ptpn1 (protein tyrosine phosphatase non-receptor type 1): marker via orthology, IEA based on PTPN1 (Hsa)
- tnfb (tumor necrosis factor b (TNF superfamily, member 2)): implicated via orthology, IEA based on Tnf (Mmu)
- nfatc1 (nuclear factor of activated T cells 1): marker via orthology, IEA based on NFATC1 (Hsa)
- ogt.1 (O-linked N-acetylglucosamine (GlcNAc) transferase, tandem duplicate 1): marker via orthology, IEA based on OGT (Hsa)
- lgals3b (galectin 3b): marker via orthology, IEA based on LGALS3 (Hsa)
- apobb.1 (apolipoprotein Bb, tandem duplicate 1): implicated via orthology, IEA based on APOB (Hsa)
- hspd1 (heat shock protein family D (Hsp60) member 1): marker via orthology, IEA based on HSPD1 (Hsa)
- pth1b (parathyroid hormone 1b): marker via orthology, IEA based on Pth (Rno)

Further genes annotated to more specific terms (202):
dnajc30b, smyhc3, gtf2ird1, fzd9a, cox6b1, zgc:55558, fhl1b, myoz2b, tnnc1b, klhl41b, coa5, mmp9, myh7l, slc25a4, myhz1.3, cacnb2b, ctslb, myl9b, prkag2b, src, loxa, tnnt2b, notch1a, vclb, ace2,
il6, pln1, sdhdb, fhod3a, cs, xirp1, htr2b, rcc1l, myo6a, jph2, alpk3a, hrasa, klhl41a, myhb, rfc2, cd36, tnnt2c, corin, fads2, ahr1a, igf1ra, igf1rb, tpm1, baz1b, myhz1.2,
cyp1b1, cyp1a, acte1, si:dkey-251i10.1, timp2a, ephx2, hmox1a, ctslb.4, ndufa7, edn1, fnip1, ncf1, nmnat2, ptpn11a, timp2b, stim1a, ighd, enpp1, dlg4b, klhl24b, limk1a, mylpfb, mmp2, nop2, tnni2a.2,
capn2b, tnni2a.1, pkd1a, nras, hrasb, capn2a, fhod3b, adgrl4, coa6, tpma, wdr1, calm3b, ttn.1, myhz2, myl10, cacna1c, cacnb2a, fzd9b, myl2a, rfc5, calm3a, ndufs2, acta1b, ahr1b, bcl2a,
ace, becn1, gtpbp3, fhl1a, mtpn, klhl24a, fkbp6, alpk3b, tnni2b.2, actc1b, fzd3b, zmp:0000000930, casp3b, cox15, limk2, prkag2a, cav1, icam3, igf1, trim63a, zgc:174154, myh7bb, cyp4f3, map3k7, eif4h,
bud23, nsun5, limk1b, myo6b, nexn, tnnt2e, acta1a, sdhda, dnmt1, capn2l, smyhc1, cav3, ttn.2, lztr1, myh7ba, ankrd1a, mybpc3, myl2b, sco2, agt, ctsl.1, myoz2a, admb, zgc:174153, myl13,
slc25a5, actc2, smyhc2, orai1b, tnnt2a, bcl2b, vcla, csrp3, trmt5, tcap, lamp2, myh6, cox6b2, tnnc1a, myl9a, ankrd1b, ctsla, myh7, myhz1.1l, dspb, pepd, tnni2b.1, map1lc3a, notch1b, actb1,
fzd3a, myhc4, clip2, myhz1.1, erbb2, ucn1, acad9, myl7, si:ch73-208g10.1, pkd1b, dre-mir-451a, flnca, tnni2a.3, si:dkey-239j18.2, gzm3.2, zgc:174855, mylpfa, actc1a, orai2, casp3a, casq2, trim63b, tnni2a.4, slc25a6, dspa,
flncb, mypn

Disease: aortic valve stenosis
An aortic valve disease that is characterized by narrowing of the heart's aortic valve opening.
Identifier: DOID:1712
Synonyms: aortic stenoses; aortic stenosis; aortic valve stenoses; AS; rheumatic aortic stenosis; rheumatic aortic valve stenosis
Parent terms: is a aortic valve disease; is a Ventricular Outflow Obstruction
Child terms with annotated genes: supravalvular aortic stenosis (26); subvalvular aortic stenosis (174); Calcification of Aortic Valve (4)
